PMC9851512-pone.0280649.s001.xlsx-MA0h Vs TT0h TT UP-GeneSymbol
Homo sapiens, Enrichr library Rummagene signatures

Study: PMC9851512
Set type: gene sets mined from supplementary tables of open-access papers
Resource: https://rummagene.com/

Labelled up (116):
ABCC9, ABI3BP, ACAN, ACTA2, ADGRD1, ALDH1A3, AREG, ASPN, ATOH8, CALD1, CCDC80, CCN1, CCN2, CD248, CDH1, CDKN2A, CDKN2B, CERCAM, CHRDL1, CLDN4, CNN1, COL17A1, COL4A1, COL4A2, COL7A1,
COMP, CPE, CRIM1, CRYAB, CYGB, CYP39A1, DPYSL3, DSC2, DSG2, DSP, EFEMP1, EMILIN2, ENC1, EVPL, FAM107B, FBLIM1, FBLN2, FLNB, FMOD, FXYD6, FXYD6P3, GADD45B, GJB2, GJB3, ID1,
IGFBP7, IL11, IL20RB, IL6, IRAG1, IRF6, ITGB4, ITIH5, JAG1, JAM2, JUP, KCNJ8, KRT13, KRT14, KRT15, KRT16, KRT5, KRT6A, KRT6B, KRT6C, KRT8, LAMA2, LAMA3, LAMB3, LAMC2,
LGMN, LMCD1, LMOD1, LRRC32, MFAP5, MGP, MYH1, MYH2, NGF, OLFML1, PALM, PAWR, PCSK6, PERP, PKP1, PODN, PRELP, PRSS23, RAI14, RARRES2, SACK1G, SERPINB5, SERPINE1, SERPINE2, SFN,
SFRP1, SLIT3, SMOC2, SOD3, SRGN, STAT1, TACSTD2, TAGLN, TGFBI, THBS4, TINAGL1, TPM1, TREML2, TRIM29, TSPAN2, WFDC2
